Organism: Homo sapiens
Source: Probes & Drugs

Targets (12):
- HDAC1 (histone deacetylase 1): biochemical pActivity 6.7; cellular pActivity 6.7
- HDAC10 (histone deacetylase 10): cellular pActivity 4.11
- HDAC11 (histone deacetylase 11): cellular pActivity 4.11
- HDAC2 (histone deacetylase 2): biochemical pActivity 5.8; cellular pActivity 5.8
- HDAC3 (histone deacetylase 3): biochemical pActivity 7.16
- HDAC4 (histone deacetylase 4): cellular pActivity 4.11
- HDAC5 (histone deacetylase 5): cellular pActivity 4.11
- HDAC6 (histone deacetylase 6): cellular pActivity 4.11
- HDAC7 (histone deacetylase 7): cellular pActivity 4.11
- HDAC8 (histone deacetylase 8): biochemical pActivity 5.3
- HDAC9 (histone deacetylase 9): cellular pActivity 4.11
- NCOR2 (nuclear receptor corepressor 2): cellular pActivity 7.16

Compound: NKL 22
